# TBX5 (T-box transcription factor 5) (part 1 of 2)

Organism: Homo sapiens
Source: TFLink, small- and large-scale evidence

Targets (4308):
A4GALT, AAAS, AAMP, AAR2, AARS2, AARSD1, ABCA7, ABCA8, ABCB8, ABCC3, ABCD3, ABCD4, ABCF2, ABCG1, ABHD12, ABHD16A, ABHD17B, ABHD2, ABHD4, ABI1, ABI2, ABL2, ABLIM1, ABLIM2, ABR,
ABT1, ACACA, ACACB, ACAD11, ACAD8, ACADSB, ACADVL, ACAP2, ACAP3, ACBD5, ACE2, ACER3, ACIN1, ACLY, ACO2, ACOT11, ACOT8, ACOX1, ACOX3, ACP2, ACSS2, ACTB, ACTBL2, ACTC1, ACTG1,
ACTN2, ACTN4, ACTR1A, ACTR3B, ACVR2A, ACYP2, ADAM11, ADAMTS1, ADAMTS10, ADAMTS18, ADAMTS3, ADAMTSL3, ADAT2, ADCY7, ADD1, ADD3, ADGRB3, ADGRD1, ADGRF3, ADGRF5, ADGRG3, ADGRL1, ADH5, ADK, ADO,
ADPGK, ADPRHL1, ADSS2, AEBP1, AFDN, AFG1L, AFG3L2, AGAP3, AGFG2, AGGF1, AGK, AHCTF1, AHCY, AHCYL2, AHDC1, AHI1, AHNAK, AHSA1, AIDA, AIFM1, AIG1, AIMP1, AIRIM, AJUBA, AK3,
AK4, AK5, AKAP11, AKAP3, AKAP6, AKAP8, AKAP8L, AKIRIN2, AKNA, AKR1C3, AKR1E2, AKT1, AKT1S1, ALCAM, ALDH1A2, ALDH2, ALDH6A1, ALDOA, ALG10, ALG1L2, ALG8, ALG9, ALPK2, ALPL, ALYREF,
AMFR, AMN1, AMZ1, ANAPC13, ANAPC7, ANGEL1, ANK2, ANKDD1B, ANKEF1, ANKH, ANKHD1, ANKHD1-EIF4EBP3, ANKRA2, ANKRD1, ANKRD11, ANKRD12, ANKRD17, ANKRD18B, ANKRD23, ANKRD24, ANKRD37, ANKRD39, ANKRD40, ANKRD46, ANKRD6,
ANKRD63, ANKZF1, ANO3, ANO8, ANP32A, ANP32E, ANTKMT, ANTXR2, ANXA11, ANXA2R, ANXA6, AOPEP, AP1G1, AP1M1, AP2A1, AP2M1, AP2S1, AP3D1, AP3M1, AP4E1, AP4M1, AP4S1, AP5M1, APBA2, APBA3,
APELA, API5, APLF, APOBEC2, APOBEC4, APOLD1, APOM, APOO, APTX, AQP1, AQP7, ARAP1, AREL1, ARF1, ARF3, ARG2, ARGLU1, ARHGAP1, ARHGAP11A, ARHGAP12, ARHGAP19, ARHGAP21, ARHGAP23, ARHGAP24, ARHGAP28,
ARHGAP29, ARHGAP31, ARHGAP5, ARHGDIA, ARHGDIB, ARHGEF1, ARHGEF28, ARHGEF3, ARHGEF7, ARHGEF9, ARID1A, ARID1B, ARID3A, ARIH1, ARIH2OS, ARK2C, ARL1, ARL14EP, ARL16, ARL3, ARL4A, ARL5B, ARL6IP6, ARMC12, ARMC2,
ARMC5, ARMC6, ARMC9, ARMCX3, ARMH2, ARMH3, ARMH4, ARPC2, ARPC5L, ARPP21, ARRB1, ARRB2, ARRDC2, ARRDC3, ARRDC4, ARSJ, ARV1, ARVCF, ASAH1, ASAP1, ASAP2, ASB18, ASB2, ASB7, ASB8,
ASF1A, ASF1B, ASH2L, ASIC4, ASPDH, ASPH, ASPN, ASTN2, ASXL1, ASXL2, ATAD1, ATAD2, ATF3, ATF4, ATF5, ATF7IP, ATG101, ATG13, ATG14, ATG16L1, ATG3, ATG4B, ATG4C, ATG4D, ATG7,
ATG9A, ATG9B, ATL1, ATL2, ATN1, ATOH8, ATOSA, ATOSB, ATP11A, ATP13A1, ATP13A4, ATP1A1, ATP1B1, ATP1B3, ATP2A2, ATP2B1, ATP2B4, ATP2C1, ATP4A, ATP5F1A, ATP5F1B, ATP5MK, ATP5PF, ATP5PO, ATP6V0A1,
ATP6V0D1, ATP6V0E1, ATP6V1A, ATP6V1B1, ATP6V1E2, ATP8B2, ATPAF2, ATR, ATRX, ATXN2L, ATXN7, ATXN7L3B, AURKA, AURKAIP1, AUTS2, AVIL, AZI2, B3GALT6, B3GNT8, B4GALT3, B4GALT4, B4GALT5, B4GALT6, BAG3, BAG4,
BAG5, BAHCC1, BAK1, BANP, BAP1, BBIP1, BBOX1, BBS1, BBS12, BBS2, BBS5, BBX, BCAP29, BCAR1, BCAR3, BCAS3, BCKDK, BCL11A, BCL11B, BCL2, BCL2L1, BCL2L11, BCL3, BCL6, BCLAF1,
BCO2, BCS1L, BEST1, BEX1, BHLHE40, BICD1, BICRA, BIRC5, BKGD, BLOC1S1, BLOC1S2, BLOC1S5, BLOC1S5-TXNDC5, BLVRB, BMAL1, BMF, BMP2K, BMPR1A, BNC2, BNIP2, BNIPL, BOD1, BOD1L1, BOLA1, BOLL,
BOP1, BORCS7, BORCS7-ASMT, BRCA1, BRD1, BRD2, BRD3, BRF2, BRI3, BRI3BP, BRINP2, BRMS1, BROX, BRPF1, BRPF3, BRWD3, BSDC1, BTBD10, BTBD3, BTBD7, BTD, BTG1, BTRC, BUB1, BUB1B,
BUB3, BUD13, BUD31, BYSL, BZW2, C10orf53, C10orf71, C11orf65, C11orf68, C12orf57, C12orf60, C14orf93, C15orf40, C15orf61, C16orf46, C17orf75, C18orf54, C19orf38, C19orf44, C19orf47, C19orf48P, C19orf53, C19orf81, C1GALT1, C1GALT1C1,
C1orf105, C1orf159, C1orf174, C1orf198, C1orf35, C1orf50, C1QTNF3, C1QTNF4, C21orf91, C2CD5, C3orf49, C4orf46, C4orf51, C5orf58, C6orf52, C6orf89, C8orf44, C8orf82, C9orf43, C9orf72, C9orf85, CA1, CA13, CA2, CA3,
CAB39L, CABIN1, CABLES1, CACNA1C, CACNA2D1, CACNB2, CACTIN, CACUL1, CADM1, CALCOCO1, CALCOCO2, CALCRL, CALM1, CALM2, CALM3, CALR, CALR3, CAMK1G, CAMK2A, CAMK2D, CAMKMT, CAMTA1, CAMTA2, CAND1, CANX,
CAP1, CAPN10, CAPN15, CAPRIN1, CAPS2, CARD19, CARTPT, CASC3, CASKIN2, CASP9, CAT, CATSPERG, CAV1, CAVIN2, CBFA2T2, CBLL1, CBX1, CBX4, CBY1, CC2D2B, CCAR2, CCDC106, CCDC112, CCDC117, CCDC12,
CCDC124, CCDC13, CCDC138, CCDC141, CCDC146, CCDC150, CCDC163, CCDC174, CCDC18, CCDC183, CCDC196, CCDC198, CCDC25, CCDC27, CCDC28B, CCDC30, CCDC34, CCDC43, CCDC59, CCDC6, CCDC77, CCDC85B, CCDC85C, CCDC9, CCDC90B,
CCDC92, CCDC9B, CCN2, CCNB1, CCNC, CCND2, CCND3, CCNDBP1, CCNG1, CCNI, CCNL1, CCNL2, CCPG1, CCSAP, CCT2, CD151, CD164, CD244, CD2BP2, CD36, CD81, CD82, CDADC1, CDC123, CDC14B,
CDC23, CDC25C, CDC37L1, CDC42, CDC42EP3, CDC42EP5, CDC42SE1, CDC45, CDC73, CDCA2, CDCA3, CDCA5, CDCA8, CDH2, CDH26, CDHR3, CDIP1, CDIPT, CDK12, CDK2, CDK5, CDK5RAP2, CDK5RAP3, CDK6, CDK8,
CDK9, CDKL2, CDKL3, CDKN1C, CDKN2A, CDKN2AIP, CDKN2B, CDKN2C, CDRT4, CDS1, CDS2, CDV3, CDYL, CEBPG, CEBPZ, CECR2, CEL, CELF1, CELF2, CELF3, CELSR1, CELSR3, CEMIP2, CENPC, CENPL,
CENPN, CENPO, CENPP, CENPS, CENPS-CORT, CENPT, CENPU, CEP112, CEP128, CEP152, CEP162, CEP164, CEP192, CEP290, CEP295, CEP350, CEP44, CEP55, CEP57L1, CEP63, CEP78, CEP89, CEP95, CERS5, CERS6,
CETP, CFAP119, CFAP184, CFAP20, CFAP206, CFAP210, CFAP251, CFAP410, CFAP418, CFAP54, CFAP61, CFAP69, CFAP96, CFAP99, CFDP1, CFL1, CFLAR, CFTR, CHAF1A, CHAMP1, CHCHD2, CHCHD3, CHCHD4, CHCHD6, CHCT1,
CHD1, CHD2, CHD3, CHD4, CHD7, CHD8, CHD9, CHDH, CHEK1, CHEK2, CHFR, CHIC2, CHKA, CHKB, CHKB-CPT1B, CHML, CHMP1B, CHMP2A, CHMP4B, CHMP4C, CHMP5, CHMP7, CHP1, CHPF, CHPT1,
CHRM1, CHST7, CHSY1, CHUK, CIAO1, CIAO3, CIAPIN1, CIBAR1, CIC, CIMIP2A, CIMIP5, CINP, CIPC, CIRBP, CIRSR, CISD1, CKMT2, CKS2, CLASP1, CLASP2, CLASRP, CLCN7, CLCNKA, CLDN6, CLDND1,
CLEC16A, CLGN, CLIC4, CLIC5, CLINT1, CLIP1, CLIP4, CLK1, CLK2, CLMP, CLN3, CLN5, CLN8, CLNS1A, CLP1, CLPB, CLTA, CLTB, CLTC, CLVS2, CLYBL, CMIP, CMSS1, CMTM3, CMTM7,
CMTR2, CNBD2, CNEP1R1, CNGA4, CNIH2, CNIH4, CNN2, CNN3, CNNM3, CNOT10, CNOT11, CNOT2, CNOT3, CNOT6, CNOT6L, CNP, CNPPD1, CNPY2, CNPY4, CNTD1, CNTN1, CNTN5, COA1, COA4, COA5,
COA7, COA8, COG2, COG3, COG4, COG5, COIL, COL14A1, COL28A1, COL4A2, COLQ, COMMD5, COPA, COPB1, COPB2, COPE, COPS2, COPS3, COPS5, COPS7B, COQ10A, COQ2, COQ8B, COQ9, CORO1B,
CORO1C, COX10, COX15, COX16, COX18, COX20, COX4I1, COX5A, COX6B1, COX6C, COX7A1, COX7C, COXFA4, CPAP, CPE, CPEB2, CPEB4, CPNE3, CPNE4, CPOX, CPT1A, CPT1B, CPTP, CRACR2A, CRADD,
CRB1, CREB1, CREB3, CREB5, CREBBP, CREBL2, CREBRF, CREBZF, CRELD1, CREM, CRIP1, CRIP2, CRIPAK, CRIPTO, CRK, CRLF3, CRNKL1, CRPPA, CRTAP, CRTC2, CRY2, CRYAB, CRYZL1, CSK, CSMD1,
CSNK1A1, CSNK2A1, CSNK2B, CSPP1, CSRP1, CSTF1, CSTF2T, CTBP2, CTCF, CTDP1, CTDSP1, CTDSP2, CTNNA1, CTNNA2, CTNNAL1, CTNS, CTPS2, CTSA, CTSB, CTU2, CUEDC2, CUL1, CUL4A, CUL4B, CUTC,
CWC22, CWC25, CWF19L1, CXCL13, CXCR2, CXorf58, CXXC1, CYB561A3, CYB561D2, CYB5B, CYB5D1, CYB5R1, CYB5R3, CYB5R4, CYFIP1, CYFIP2, CYP27A1, CYP2R1, CYP2U1, CYP51A1, CYRIB, CYTH2, D2HGDH, DAAM1, DAB1,
DAD1, DAG1, DALRD3, DAP, DAP3, DAPK3, DAZAP1, DAZAP2, DAZL, DBF4, DBNDD2, DBNL, DBP, DBR1, DCAF17, DCAF6, DCAKD, DCBLD2, DCLK2, DCP1A, DCPH1, DCTD, DCTN6, DCUN1D3, DCUN1D5,
DCXR, DDA1, DDHD2, DDIAS, DDIT3, DDIT4, DDR1, DDX1, DDX10, DDX17, DDX19B, DDX23, DDX25, DDX39A, DDX3Y, DDX46, DDX47, DDX49, DDX5, DDX50, DDX54, DDX55, DDX59, DEDD2, DEMA1,
DENND1B, DENND1C, DENND4A, DENND4B, DENND5A, DENND5B, DENR, DEPDC7, DEPP1, DERL1, DERL2, DERL3, DES, DESI2, DFFA, DGAT2, DGCR6L, DGKA, DGKI, DGKZ, DHDDS, DHFR, DHFR2, DHRS11, DHRS3,
DHX15, DHX16, DHX33, DHX38, DHX40, DHX8, DIABLO, DIAPH3, DICER1, DIDO1, DIP2A, DIPK2A, DIS3L, DISC1, DKK3, DLAT, DLD, DLG1, DLG2, DLG4, DLG5, DMAP1, DMD, DMPK, DMXL1,
DNAAF3, DNAAF4, DNAH10, DNAH7, DNAH9, DNAJA4, DNAJB12, DNAJB14, DNAJB2, DNAJB4, DNAJB5, DNAJB6, DNAJB9, DNAJC17, DNAJC18, DNAJC19, DNAJC2, DNAJC25, DNAJC25-GNG10, DNAJC28, DNAJC7, DNM1L, DNM2, DNMBP, DNMT3A,
DNPEP, DNTTIP1, DNTTIP2, DOCK5, DOLK, DPAGT1, DPEP1, DPF3, DPH2, DPH5, DPH7, DPM1, DPP3, DPP9, DPY19L1, DPY19L4, DPYSL3, DR1, DRAP1, DRC1, DRC12, DRC3, DRC8, DRC9, DSCC1,
DSE, DSN1, DSTN, DSTYK, DTD1, DTD2, DTNA, DTWD1, DUS3L, DUS4L, DUSP10, DUSP16, DUSP3, DUSP5, DUSP6, DUSP7, DUT, DVL2, DXO, DYNC1I2, DYNC1LI1, DYNC2I1, DYNC2I2, DYNLL1, DYRK1A,
DYRK1B, DYRK2, DYRK3, E2F4, E2F5, E2F6, EAPP, EARS2, ECH1, EDC3, EDEM3, EED, EEF1A1, EEF2, EFCAB5, EFEMP2, EFHB, EFHC1, EFL1, EFNA4, EFNA5, EFNB3, EFR3B, EGF, EGLN2,
EGR2, EHBP1, EHMT1, EHMT2, EIF1AY, EIF1B, EIF2B1, EIF2B2, EIF2B3, EIF2B4, EIF2D, EIF2S3, EIF3B, EIF3D, EIF3K, EIF3M, EIF4A1, EIF4A2, EIF4A3, EIF4ENIF1, EIF4G1, EIF4G2, EIF5, EIF5A, EIF5B,
ELAC1, ELF1, ELF2, ELK4, ELMO1, ELMOD3, ELOA, ELOB, ELOC, ELP1, ELP2, EMC7, EMC8, EML1, EML6, ENDOU, ENDOV, ENO3, ENOPH1, ENPP3, ENPP6, ENTPD6, ENTREP1, ENY2, EOLA1,
EPAS1, EPB41L1, EPB41L4A, EPB41L5, EPC1, EPG5, EPHA2, EPHA4, EPHA5, EPHB2, EPHB3, EPRS1, EPS8, ERAP1, ERBB2, ERBB3, ERBIN, ERC1, ERCC1, ERCC5, ERF, ERGIC1, ERH, ERI2, ERICH1,
ERLIN2, ERMAP, ERP29, ERP44, ERVK3-1, ESR2, ESRRA, ESRRG, ESYT1, ESYT2, ETF1, ETFA, ETFBKMT, ETFDH, ETV1, ETV4, EVA1C, EVI5L, EWSR1, EXD1, EXO1, EXOC4, EXOC5, EXOC8, EXOG,
EXOSC3, EXOSC9, EXPH5, EXT2, EXTL1, EXTL3, EYA1, EZR, F5, FAAP20, FAAP24, FABP3, FADS1, FADS2, FAF1, FAF2, FAHD1, FAIM, FAM117A, FAM117B, FAM133A, FAM13C, FAM168A, FAM174B, FAM216A,
FAM218A, FAM219B, FAM227A, FAM227B, FAM228B, FAM229B, FAM32A, FAM3A, FAM53B, FAM53C, FAM78A, FAM81A, FAM8A1, FAN1, FANCA, FANCB, FANCC, FARS2, FASTKD4, FAT1, FBH1, FBRS, FBXL14, FBXL17, FBXL19,
FBXL2, FBXL5, FBXL6, FBXL7, FBXL8, FBXL9P, FBXO11, FBXO15, FBXO27, FBXO31, FBXO32, FBXO33, FBXO34, FBXO36, FBXO38, FBXO42, FBXO46, FBXO48, FBXO8, FBXW11, FBXW8, FCHO2, FCRLB, FCSK, FDFT1,
FDPS, FEM1A, FEM1B, FEN1, FER, FERMT2, FERRY3, FEZ2, FGD6, FGF1, FGF5, FGFBP3, FGFR1, FGFR4, FHAD1, FHIP1A, FHL2, FHOD3, FILIP1, FIP1L1, FITM1, FIZ1, FKBP14, FLCN, FLI1,
FLNC, FLOT1, FLVCR1, FMC1, FMNL2, FMO4, FNBP1L, FNBP4, FNDC3B, FNIP1, FNIP2, FNTA, FNTB, FOS, FOXA3, FOXJ3, FOXK2, FOXL1, FOXO1, FOXP1, FOXP2, FOXQ1, FOXRED2, FPGS, FRG1,
FRMD4B, FRMD5, FRMD8, FRMPD2, FRS3, FRY, FSBP, FSCN1, FSD2, FSHR, FSTL1, FSTL5, FTO, FTSJ3, FUBP1, FUZ, FXYD1, FXYD6, FYN, FZD1, FZD8, FZR1, G0S2, G3BP1, G3BP2,
GAB3, GABARAP, GABARAPL2, GABPA, GABPB1, GABPB2, GABRA1, GABRA2, GABRA4, GADD45B, GAL3ST3, GALK2, GALM, GALNT10, GALNT15, GALNT16, GAN, GANC, GARNL3, GART, GAS2, GAS6, GASK1B, GATA4, GATA6,
GATAD2A, GATAD2B, GATB, GBA1, GBE1, GC, GCDH, GCH1, GCHFR, GCLM, GCNT2, GDF15, GDF9, GDI1, GDPD1, GEMIN5, GET4, GFI1B, GFM1, GFM2, GFOD2, GFPT1, GGA1, GGCX, GGH,
GGT7, GID4, GIGYF2, GIN1, GIPC2, GIT2, GJA1, GJA3, GJA5, GJC1, GLS, GLT8D2, GLUD1, GLYCTK, GMFB, GMFG, GMNC, GMPPA, GMPR2, GNA11, GNA12, GNAI1, GNAI2, GNAO1, GNAQ,
GNAS, GNE, GNG10, GNL1, GNL3L, GNPDA1, GNPDA2, GNS, GOLGA4, GOLGA8A, GOLGB1, GOLIM4, GOLM2, GOLPH3L, GON7, GPALPP1, GPANK1, GPAT4, GPBAR1, GPBP1, GPC1, GPCPD1, GPD2, GPHN, GPI,
GPN3, GPR108, GPR137C, GPR161, GPR183, GPRC5C, GPSM1, GPT2, GPX3, GRB10, GRB2, GREP1, GRK4, GRK6, GRN, GRPEL1, GSE1, GSK3A, GSN, GSPT1, GSR, GSTA4, GSTM4, GSTO1, GSTP1,
GSTT4, GTF2B, GTF2F1, GTF2H1, GTF2H3, GTF2H4, GTF2I, GTF3A, GTF3C2, GTF3C3, GTF3C5, GTPBP1, GTPBP2, GTPBP3, GTPBP8, GUCD1, GUCY1A1, GUK1, GUSB, GXYLT2, GYG1, GYS1, H1-10, H2AC11, H2AC18,
H2AC6, H2AZ1, H2BC15, H2BC21, H2BC26, H3-3A, H3C1, H4C1, HACD1, HACD2, HACD3, HACL1, HACL2, HADHA, HAGH, HAND2, HAPSTR1, HASPIN, HAUS8, HAX1, HBEGF, HBP1, HCFC1, HCFC1R1, HCFC2,
HDAC11, HDAC2, HDAC4, HDAC5, HDAC7, HDAC9, HDGF, HDGFL2, HDHD2, HDLBP, HEATR1, HEBP1, HECTD1, HECW2, HEG1, HELQ, HELZ, HEPH, HERC3, HERC4, HES4, HEXB, HEXIM1, HEXIM2, HEY1,
HEY2, HGS, HHAT, HIBCH, HIF1A, HIF1AN, HIKESHI, HIPK1, HIPK3, HIRA, HIVEP1, HJURP, HK1, HLA-DMA, HLTF, HMBOX1, HMG20A, HMG20B, HMGB1, HMGB2, HMGCR, HMGCS1, HMGN1, HMGN2, HMGN4,
HMOX2, HNRNPDL, HNRNPF, HNRNPH1, HNRNPL, HNRNPLL, HNRNPU, HNRNPUL1, HOMER2, HOMEZ, HOOK1, HOOK2, HOXA1, HOXA13, HOXB2, HOXD11, HPGD, HPS1, HPS4, HPS5, HRC, HRG, HROB, HS1BP3, HS3ST5,
HSD11B1L, HSD17B12, HSD17B6, HSDL2, HSF1, HSP90AB1, HSP90B1, HSPA1A, HSPA1B, HSPA1L, HSPA4, HSPA8, HSPA9, HSPB1, HSPB2, HSPB3, HSPB7, HSPB8, HSPBAP1, HSPBP1, HSPD1, HSPE1, HSPE1-MOB4, HSPH1, HTR3A,
HTR5A, HTT, HUWE1, HYCC2, HYLS1, ICA1L, ICE1, ID1, ID2, ID3, ID4, IDH3A, IDI1, IER2, IFI16, IFI6, IFITM2, IFITM3, IFRD2, IFT140, IFT38, IFT43, IFT74, IFT81, IFT88,
IFTAP, IGF2BP2, IGF2BP3, IGFBP7, IK, IKZF5, IL11RA, IL15, IL15RA, IL17B, IL17D, IL17RB, IL1R1, IL23R, IL38, IL4I1, IL6R, IL6ST, IL9, ILF3, ILK, IMMP2L, IMMT, IMPA1, IMPG1,
ING1, ING2, ING3, ING4, INHBE, INKA2, INO80C, INO80D, INPP5K, INSIG1, INTS10, INTS11, INTS14, INTS2, INTS3, INTS6, INTS9, INVS, IP6K2, IPCEF1, IPMK, IPO11, IPO13, IPO4, IPO8,
IPPK, IQCB1, IQGAP3, IRAK1BP1, IREB2, IRF1, IRF2BP2, IRF2BPL, IRF9, IRGQ, IRX3, IRX4, ISCA2, ISG15, ISG20L2, ISLR2, ISYNA1, ITCH, ITGA3, ITGA7, ITGA9, ITGAE, ITGB1, ITGB1BP2, ITGB5,
ITGB6, ITGB8, ITLN1, ITM2C, ITPKC, ITPR1, ITPRIP, ITSN1, ITSN2, IVD, IWS1, JADE1, JADE2, JAK2, JAML, JARID2, JCAD, JDP2, JKAMP, JMJD1C, JMJD8, JOSD1, JOSD2, JPH2, JPT2,
JRK, JUN, JUND, JUP, KANK2, KANSL2, KAT2A, KAT2B, KAT6B, KAT7, KATNA1, KATNB1, KAZALD1, KBTBD2, KBTBD3, KBTBD6, KBTBD7, KCNH2, KCNH7, KCNIP4, KCNJ16, KCNJ5-AS1, KCNN3, KCTD1, KCTD10,
KCTD11, KCTD2, KCTD21, KCTD3, KCTD7, KCTD9, KDELR1, KDM1A, KDM2A, KDM2B, KDM3A, KDM4B, KDM4C, KDM5B, KDM5C, KDM6A, KDM7A, KEAP1, KHDC4, KHDRBS1, KHSRP, KIAA0232, KIAA0319, KIAA0319L, KIAA0513,
KIAA0586, KIAA0753, KIAA1143, KIAA1614, KIAA1671, KICS2, KIDINS220, KIF14, KIF15, KIF1A, KIF1B, KIF3A, KIFAP3, KIFBP, KIFC2, KIN, KLC2, KLF10, KLF6, KLF7, KLHDC10, KLHDC2, KLHDC3, KLHDC4, KLHDC8B,
KLHL12, KLHL20, KLHL21, KLHL23, KLHL28, KLHL3, KLHL38, KLHL40, KLHL7, KLHL9, KLRG1, KMT2A, KMT2B, KMT2D, KMT2E, KMT5B, KMT5C, KNTC1, KRR1, KRT4, KRT8, KRT80, KRTAP19-7, KYAT1, KYAT3,
L3HYPDH, L3MBTL3, LACC1, LACTB, LACTB2, LAD1, LAMB1, LAMP1, LAMP3, LAMP5, LAMTOR2, LAMTOR3, LAMTOR5, LARGE1, LARP1, LARP7, LARS1, LASP1, LATS1, LBH, LBHD1, LCN12, LCOR, LCORL, LDB3,
LDLR, LDLRAD4, LEF1, LEFTY2, LEMD2, LEMD3, LENG8, LETM1, LETM2, LETMD1, LGALS3, LGALS3BP, LHCGR, LIFR, LIG1, LIMA1, LIMD1, LIMS1, LIMS2, LIN52, LIN54, LINC02694, LINS1, LIPF, LLGL1,
LLGL2, LMAN1, LMAN2, LMBRD2, LMNA, LMNB1, LMO3, LMO4, LMO7, LMOD1, LNP1, LOC730098, LONP2, LPCAT4, LPP, LPXN, LRATD2, LRBA, LRIG1, LRP1, LRP10, LRP2, LRP2BP, LRP6, LRRC14B,
LRRC27, LRRC28, LRRC3, LRRC37A3, LRRC41, LRRC43, LRRC45, LRRC46, LRRC49, LRRC8A, LRRC9, LRRFIP1, LRRFIP2, LRRIQ3, LRRK2, LRRN4, LRSAM1, LSG1, LSM1, LSM10, LSM12, LSM5, LSM6, LSMEM1, LTAP1,
LTBP1, LTO1, LUC7L2, LUC7L3, LYNX1, LYPD6B, LYPLAL1, LYRM1, LYRM4, LYSET, LYSMD1, LYSMD2, LYSMD3, LYZL4, LZIC, MACF1, MACROD2, MAD2L1BP, MADCAM1, MAFB, MAFF, MAFK, MAGI3, MAIP1, MALSU1,
MAML1, MAML2, MAML3, MANF, MAP1LC3A, MAP1LC3B, MAP1LC3B2, MAP2K3, MAP2K5, MAP3K10, MAP3K11, MAP3K12, MAP3K13, MAP3K20, MAP3K3, MAP3K7, MAP3K7CL, MAP4, MAP4K1, MAP4K4, MAP4K5, MAP7D1, MAPK10, MAPK1IP1L, MAPK8,
MAPK8IP3, MAPKAP1, MAPKAPK5, MAPRE2, MARCHF1, MARCHF3, MARCHF6, MARCHF7, MARCHF8, MARF1, MARK3, MARS2, MASP1, MASP2, MAST2, MAST4, MAT2A, MATN1, MATN2, MATR3, MAU2, MAX, MAZ, MB, MBD4,
MBD5, MBD6, MBNL1, MBOAT7, MBTPS1, MC4R, MCAM, MCAT, MCC, MCEMP1, MCF2L2, MCFD2, MCL1, MCM3AP, MCM7, MCMBP, MCOLN1, MCPH1, MCRIP2, MCRS1, MCTS1, MDGA2, MDH1, MDK, MEA1,
MECP2, MED13, MED13L, MED14, MED15, MED16, MED18, MED19, MED20, MED23, MED24, MED25, MED29, MED4, MED7, MEF2A, MEF2D, MEGF9, MEI1, MEIS1, MEIS2, MELTF, MEPCE, MERTK, MET,
METAP1D, METAP2, METTL15, METTL17, METTL25, METTL25B, METTL26, METTL2B, METTL3, METTL8, METTL9, MEX3B, MEX3C, MFF, MFN1, MFN2, MFSD1, MFSD11, MFSD6L, MFSD8, MGA, MGAT2, MGAT4C, MGME1, MGP,
MGRN1, MGST1, MGST3, MIB1, MIB2, MICAL1, MICAL2, MICAL3, MICALL1, MICB, MICOS13, MIEF2, MIMS1, MINDY1, MINDY2, MIS12, MIS18A, MITF, MKKS, MKLN1, MKNK2, MLEC, MLF1, MLF2, MLH1,
MLH3, MLX, MMAB, MMACHC, MMADHC, MMP12, MMP16, MMRN1, MMS22L, MNT, MOB1B, MOCS3, MOG, MOGS, MON1B, MON2, MORC2, MORF4L1, MORN4, MOSMO, MOSPD3, MOV10, MPC2, MPHOSPH9, MPPED2,
MPV17, MRM2, MROH7, MRPL1, MRPL12, MRPL17, MRPL24, MRPL3, MRPL38, MRPL40, MRPL44, MRPL47, MRPL48, MRPL50, MRPL54, MRPL55, MRPL9, MRPS12, MRPS16, MRPS18C, MRPS28, MRPS30, MRPS31, MRPS35, MSANTD2,
MSANTD3, MSH3, MSI2, MSL3, MSS51, MT-CO1, MT-CO2, MT-ND1, MTA1, MTCH1, MTERF1, MTERF4, MTFR1L, MTHFD1, MTMR12, MTMR9, MTO1, MTR, MTRES1, MTRF1L, MTRFR, MTTP, MTURN, MTUS1, MTX1
